GOBP_ETHER_LIPID_METABOLIC_PROCESS
Homo sapiens, MSigDB 2026.2.Hs, GO biological process

ether lipid metabolic process

Exact source: GO:0046485

Members (22):
AGMO, AGPS, CHPT1, DHRS7B, FAR1, GNPAT, LIPE, LPCAT2, NCEH1, PAFAH1B1, PAFAH1B2, PAFAH1B3, PEDS1, PEX7, PLA2G10, PLA2G4A, PLA2G4C, PLA2G6, PLA2G7, PLAAT3, SELENOI, TMEM86B
